Organism: Drosophila melanogaster
Source: FlyBase phenotype annotations (phenotypic class, or the anatomical structure affected) (part 2 of 4)
Aspect: phenotypic class

Genes whose perturbation gives this phenotype, continued:
- fs(1)M43: fs(1)M43<1> (maternal effect, recessive, heat sensitive) PMID:405273
- hoernchen: hoernchen<X-144-28> (germline clone, non-rescuable maternal effect, recessive); hoernchen<X-144-28> (germline clone, maternal effect, recessive) PMID:15166158
- l(3)S007403a (lethal (3) S007403a): l(3)S007403a<S007403a> (recessive) PMID:9409831
- stc: stc<3> (maternal effect, recessive) PMID:9683743; stc<3> (recessive) PMID:8524296; stc<05441> (recessive) PMID:8524296
- Dhc64C: Dhc64C<4-19> PMID:20810883; Dhc64C<6-10> PMID:20810883; Dhc64C<Lab-1> (maternal effect) PMID:2499514; 3 more
- wls: wls<7E4> (germline clone, rescuable maternal effect) PMID:17108000
- Btk: Btk<k00206> (recessive) PMID:9660965; Btk<k00206> (recessive) PMID:11014822; Btk<k05610> (recessive) PMID:9660965
- Dlg5: Dlg5<5D48> PMID:25795662
- robo2: robo2<S4-14> (recessive) PMID:11472832; robo2<unspecified> (recessive)
- l(3)86Fg: l(3)86Fg<S054907> (recessive)
- Actn: Actn<7> (recessive) PMID:3928431
- Hsp110: Hsp110<S148513> (recessive) PMID:10767537; Hsp110<S134802> (recessive) PMID:10767537; Hsp110<00082> (recessive) PMID:10767537; 5 more
- fs(2)mel3: fs(2)mel3<3> (maternal effect, recessive); fs(2)mel3<1> (maternal effect, recessive); fs(2)mel3<2> (maternal effect, recessive)
- Sin3A (Sin3A): Sin3A<08269> PMID:25088419; Sin3A<ex4> (recessive) PMID:9799435
- fs(2)mel7 (female sterile (2) maternal effect lethal 7): fs(2)mel7<1> (maternal effect, semidominant)
- PIG-S: PIG-S<LL04474> PMID:23250212
- fs(2)mel2: fs(2)mel2<3> (maternal effect, recessive)
- faf: faf<FO8> (maternal effect, recessive) PMID:11151297
- X-149-3 (X-149-3): X-149-3<X-149-3> (germline clone, non-rescuable maternal effect, recessive)
- fs(1)M17: fs(1)M17<1> (maternal effect, recessive) PMID:405273
- bul: bul<6d7> (recessive) PMID:7498742; bul<28a1> (recessive) PMID:7498742; bul<23a1> (recessive) PMID:7498742
- kdn: Cs1<16A> PMID:26176594; Cs1<G0033>; Cs1<G0194>
- BicC: BicC<5> (dominant, maternal effect, partially) PMID:12538512
- Gug: Gug<01323a> (maternal effect) PMID:11792320; Gug<3L-22-3> (germline clone, maternal effect, recessive) PMID:15166158; Gug<35> PMID:16445904; 2 more
- l(1)G0463: l(1)G0463<G0463>
- gammaCOP: γCOP<6> (recessive) PMID:18802472; γCOP<5> (recessive) PMID:18802472; γCOP<10> (recessive) PMID:18802472; 3 more
- l(4)102CDh: l(4)102CDh<3> (recessive) PMID:4208793; l(4)102CDh<1> (recessive) PMID:4208793; l(4)102CDh<1> (recessive); 3 more
- Fs(3)Ton (Female sterile (3) Tonuz): Fs(3)Ton<1> (maternal effect) PMID:2499514
- Polr2A: Polr2A<108> (recessive) PMID:2499512; Polr2A<1> PMID:6819424; Polr2A<G0080>; 2 more
- cold: cold<CPTI001277> PMID:21423573; cold<f02290> PMID:21423573; cold<f05607> PMID:21423573; 1 more
- l(1)G0195: l(1)G0195<G0195>
- how: how<T90> (recessive) PMID:9755209; how<e44> (recessive) PMID:9118803; how<stru-3R-3> (recessive) PMID:9136017; 2 more
- aPKC: aPKC<psu69> (germline clone, non-rescuable maternal effect, recessive) PMID:15166158; aPKC<psu141> (germline clone, non-rescuable maternal effect, recessive) PMID:15166158; aPKC<k06403> (recessive) PMID:10995441; 1 more
- ctp: ctp<exc6> (partially, recessive) PMID:8628263; ctp<exc3> (recessive) PMID:8628263; ctp<G0089>
- pim: pim<IL> (recessive)
- Vang: Vang<stbm-7-6> (maternal effect) PMID:14562058; Vang<stbm-153> (maternal effect, partially) PMID:14562058; Vang<stbm-6> (maternal effect) PMID:14562058; 1 more
- mrva: mrva<Δ33> PMID:30910009
- Fs(3)Apc: Fs(3)Apc<1> (dominant, maternal effect) PMID:2499514; Fs(3)Apc<1> (maternal effect, recessive) PMID:9486793
- ifc: ifc<l.18.59I> (recessive) PMID:9819060
- sub: sub<2> (non-rescuable maternal effect, recessive) PMID:2492966; sub<1> (non-rescuable maternal effect, recessive) PMID:2492966
- vih (vihar): vih<2> (maternal effect, recessive) PMID:15458643
- Fs(3)Zom: Fs(3)Zom<1> (maternal effect) PMID:2499514
- ctl: ctl<1> (recessive) PMID:8608920
- rdx: rdx<6> PMID:16651542
- gammaTub37C: γTub37C<1> (recessive) PMID:9155007; γTub37C<unspecified> (non-rescuable maternal effect, recessive) PMID:2492966
- gcm: gcm<PyxR+3> (recessive) PMID:11901125; gcm<PyxR+1> (recessive) PMID:11901125; gcm<26> (recessive) PMID:19598118; 3 more
- X-115-40 (X-115-40): X-115-40<X-115-40> (neurogenic phenotype, recessive); X-115-40<X-115-40> (neurogenic phenotype, recessive) PMID:15166158
- Grip71: Grip71<120> (maternal effect) PMID:23213433
- rhea: rhea<1> (recessive) PMID:9136017; rhea<14-69> PMID:16720877; rhea<13-8> PMID:31511253; 3 more
- dsb: dsb<f07156> PMID:24412417
- spo: spo<unspecified> (recessive)
- par-6: par-6<Δ426> (recessive) PMID:11146625; par-6<Δ226> (recessive) PMID:11146625; par-6<Δ219> (recessive) PMID:11146625
- esg (escargot): esg<05729> (recessive) PMID:7958894; esg<unspecified> (recessive) PMID:2123463; esg<35Ce-3> (recessive) PMID:7958894
- spin: spin<k02511> (recessive) PMID:7789767
- Fs(3)Tev: Fs(3)Tev<1> (maternal effect) PMID:2499514
- wbl: wbl<RP> (maternal effect, recessive) PMID:2492966
- mat(2)cell-G: mat(2)cell-G<1> (maternal effect, recessive) PMID:2492966
- gl(1)83-27: gl(1)83-27<X-83-27> (germline clone, non-rescuable maternal effect, recessive)
- Klp3A: Klp3A<6> (maternal effect) PMID:15965253; Klp3A<6> (maternal effect) PMID:7730406; Klp3A<4> (maternal effect) PMID:9199363; 5 more
- mat(2)syn-I: mat(2)syn-I<1> (maternal effect, recessive) PMID:2492966
- DCAF12: DCAF12<B417> PMID:30670470
- lin: lin<unspecified> (recessive)
- Lsd-2 (Lipid storage droplet-2): Lsd2<1> (non-rescuable maternal effect) PMID:14550535
- hbn: hbn<4028> PMID:38002990; hbn<4028>; hbn<15227>; 2 more
- l(2)gl (lethal (2) giant larvae): l(2)gl<hs.PD> (paternal effect, heat sensitive) PMID:16489228
- Antp: Antp<hs.PHTA> (heat sensitive) PMID:1968232; Antp<hs.PHTA> (dominant, heat sensitive) PMID:3821869; Antp<hs.PHTA> (dominant, heat sensitive) PMID:1353440; 2 more
- l(2)45Bc: l(2)45Bc<3> PMID:10732682; l(2)45Bc<4> PMID:10732682; l(2)45Bc<5> PMID:10732682
- rib: rib<unspecified> (recessive)
- l(1)EH275a: l(1)EH275a<1> (recessive) PMID:8608920
- fs(2)mel4: fs(2)mel4<2> (maternal effect, recessive); fs(2)mel4<1> (maternal effect, recessive)
- gl(2L)266-11: gl(2L)266-11<2L-266-11> (germline clone, non-rescuable maternal effect, recessive)
- Dll: Dll<15> (recessive) PMID:28305467; Dll<5> (recessive) PMID:28305467; Dll<unspecified> (recessive); 1 more
- mxc: mxc<M1> (non-rescuable maternal effect, recessive) PMID:28306023; mxc<M1> (partially, recessive, rescuable maternal effect) PMID:9691040
- spz: spz<uc> (maternal effect) PMID:37319131; spz<4> (maternal effect, recessive) PMID:8124709; spz<3> (maternal effect, recessive) PMID:8124709; 4 more
- ndl: ndl<1> (recessive) PMID:7671306
- rod: rod<Z3> (maternal effect) PMID:25616898
- sno: sno<EF531> (recessive) PMID:8287794
- vari: vari<K4> PMID:18847477; vari<MD109> PMID:18485238; vari<L4> PMID:18847477; 4 more
- Snr1: Snr1<01319> PMID:24892285
- Rap1: Rap1<CD3> (germline clone, non-rescuable maternal effect) PMID:9927420
- Sxl (Sex lethal): Sxl<f1> PMID:6402396; Sxl<unspecified> (female, recessive) PMID:17246118
- trh (trachealess): trh<10512> (recessive) PMID:8978055; trh<unspecified> (recessive)
- Mtr4 (Mtr4 helicase): Mtr4<3> (recessive) PMID:2123463
- l(1)G0366: l(1)G0366<G0366>
- mat(2)cell-E: mat(2)cell-E<1> (maternal effect, recessive) PMID:2492966
- mat(2)syn-D: mat(2)syn-D<1> (maternal effect, recessive) PMID:2492966
- Su(var)2-10: Su(var)2-10<1> (recessive) PMID:19598118; Su(var)2-10<03697> (recessive) PMID:10095110
- luna: luna<Δ2> PMID:24915236; luna<Δ1> PMID:24915236; luna<Δ1> (germline clone) PMID:24915236; 1 more
- brk: brk<XAX4> (recessive) PMID:10052457; brk<XH> (recessive) PMID:10052457
- Ace: Ace<j50> (recessive) PMID:14507965
- Arl1: Arl1<1> (recessive) PMID:16882688
- X-87-21: X-87-21<X-87-21> (neurogenic phenotype, recessive); X-87-21<X-87-21> (neurogenic phenotype, recessive) PMID:15166158
- cv-c: cv-c<6> PMID:15843408; cv-c<2> PMID:15843408; cv-c<M62> PMID:15843408; 10 more
- Fs(3)Pal: Fs(3)Pal<1> (maternal effect) PMID:2499514
- ck: ck<13> (recessive) PMID:15579689
- X-200-22: X-200-22<X-200-22> (recessive)
- Su(hh)IV: Su(hh)IV<IV> (recessive) PMID:11102373
- opa: opa<M> (recessive) PMID:17329368; opa<12.3> (recessive) PMID:17329368; opa<Q> (recessive) PMID:17329368; 4 more
- verm (vermiform): verm<KG07819> PMID:16431371
- l(3)S024639b: l(3)S024639b<S024639b> (recessive) PMID:9409831
- fs(1)M58: fs(1)M58<1> (recessive, rescuable maternal effect, heat sensitive) PMID:405273
- Ogdh: Ogdh1<MI06026-TG4.1> PMID:32383294
- sky: sky<1> (recessive) PMID:21458671
- mh: mh<1> PMID:28108477; mh<1> (maternal effect) PMID:31839537; mh<1> (maternal effect) PMID:25242033; 2 more
- beta-Spec (beta Spectrin): β-Spec<em15> (recessive) PMID:10791978; β-Spec<em21> (recessive) PMID:10791978; β-Spec<em6> (recessive) PMID:10791978; 2 more
- l(2)45Ag: l(2)45Ag<3> PMID:10732682; l(2)45Ag<2> PMID:10732682; l(2)45Ag<1> PMID:10732682
- lark: lark<1> (recessive) PMID:8307324
- Hsp60A: Hsp60A<F409> (recessive) PMID:27747423; Hsp60A<F409> (recessive) PMID:10456322; Hsp60A<G93> (recessive) PMID:10456322; 2 more
- Fkbp59: Fkbp59<k09010> (recessive) PMID:10767531; Fkbp59<k00424> (recessive) PMID:7789767
- cort: cort<RH65> (maternal effect, recessive) PMID:10924478; cort<unspecified> (maternal effect, recessive); cort<QW55> (maternal effect, recessive) PMID:2492966; 1 more
- odd (odd skipped): odd<4>; odd<4> PMID:2120051; odd<2> PMID:3240861; 3 more
- Six4 (Six4): Six4<289> (recessive) PMID:11470409
- X-146-21: X-146-21<X-146-21> (germline clone, maternal effect, recessive)
- dhd: dhd<J5> (maternal effect) PMID:27876811; dhd<P8> (maternal effect, recessive) PMID:7516301; dhd<P2> (maternal effect, recessive) PMID:7516301; 1 more
- fand: fand<unspecified> (recessive); fand<H124> PMID:28087625; fand<P218> PMID:28087625; 1 more
- Spase12: Spase12<C24> (recessive) PMID:23573290; Spase12<EY10774> (recessive) PMID:23573290
- glu: glu<k08819>; glu<88-82> (recessive) PMID:11267866; glu<k08819> (recessive) PMID:11267866; 1 more
- twe: twe<1> (maternal effect, recessive) PMID:2492966
- LanB2: LanB2<knod> PMID:21387145; LanB2<d5A1> PMID:21387145
- Hrb27C: Hrb27C<02647> (recessive) PMID:8573790; Hrb27C<10280> (recessive) PMID:8573790
- X-75-9: X-75-9<X-75-9> (neurogenic phenotype, recessive) PMID:15166158; X-75-9<X-75-9> (neurogenic phenotype, recessive)
- alpha-Cat: α-Cat<3> PMID:22266901; α-Cat<1> PMID:22266901; α-Cat<1> PMID:23417122; 2 more
- nSyb: nSyb<ΔF33B> (recessive) PMID:9482790; nSyb<ΔF3300> (recessive) PMID:9482790; nSyb<ΔF33-8> (recessive) PMID:9482790; 2 more
- Pgant35A (Polypeptide N-acetylgalactosaminyltransferase 35A): Pgant35A<1> (maternal effect) PMID:17098739
- mas: mas<xs76> (recessive) PMID:7851790; mas<x124> (recessive) PMID:7851790; mas<154> (recessive) PMID:7851790
- l(3)ffA: l(3)ffA<ffA>
- l(1)TK302 (lethal (1) TK302): l(1)TK302<1> (recessive) PMID:1516819
- Sce (Sex combs extra): Sce<1> PMID:7915818; Sce<KO> PMID:26178786
- unc-104: unc-104<160> PMID:17643120; unc-104<116> PMID:17643120; unc-104<52> PMID:17643120; 3 more
- slp2: slp2<Δ34B> PMID:1317319
- jeb: jeb<SH0422> (recessive) PMID:17350579
- bek: bek<1> (germline clone, non-rescuable maternal effect) PMID:15454535
- Nrg: Nrg<l7> (recessive) PMID:9058324; Nrg<l7> (recessive) PMID:2499512; Nrg<l4> (recessive) PMID:9058324; 5 more
- bisc: bisc<Δ> (maternal effect) PMID:34905536
- pt: pt<4> (recessive, rescuable maternal effect) PMID:405273
- trn: trn<S064117> (recessive) PMID:9409832; trn<28.4> (recessive) PMID:8253267
- sv: sv<I> (recessive) PMID:11526071
- Cf2: Cf2<s.hs> (non-rescuable maternal effect) PMID:11389437
- bt: bt<l-b> (recessive) PMID:4208793; bt<l-a> (recessive) PMID:7844153; bt<l-f> (recessive) PMID:7844153; 6 more
- l(1)G0497: l(1)G0497<G0497>
- MED19: MED19<2> PMID:24786462; MED19<2> (germline clone, maternal effect) PMID:24786462
- ci: ci<D>; ci<94> (recessive) PMID:7705626; ci<183> (recessive) PMID:7705626; 7 more
- nsl1: nsl1<S009413> PMID:20551180
- chic: chic<221> PMID:20410372
- l(3)S118602b: l(3)S118602b<S118602b> (recessive) PMID:9409831
- Abd-B::Dfd: Abd-B::Dfd<pDM30hs> PMID:1982923; Abd-B::Dfd<pDM30hs> PMID:8094700
- l(1)G0304: l(1)G0304<G0304>
- AIF: AIF<T52> PMID:33863891
- svp: svp<3> (recessive); svp<AE127> (recessive) PMID:12223408; svp<sd-27> (recessive) PMID:14504225; 5 more
- peo: peo<2723> PMID:26110638; peo<p112> PMID:26110638
- grn: grn<unspecified> (recessive)
- sbe: sbe<3R-51-28> (germline clone, maternal effect, recessive) PMID:15166158; sbe<3R-51-28> (germline clone, non-rescuable maternal effect, recessive)
- so: so<8> (recessive) PMID:7910468; so<3> (recessive) PMID:7910468; so<3> (recessive) PMID:16125693
- dsh: dsh<3> (recessive) PMID:8887313; dsh<6> (recessive) PMID:8575310
- gl(3R)70-22: gl(3R)70-22<3R-70-22> (germline clone, non-rescuable maternal effect, recessive); gl(3R)70-22<3R-70-22> (germline clone, maternal effect, recessive) PMID:15166158
- Vps2: Vps2<2> PMID:23676709
- VAChT: VAChT<1> (recessive) PMID:10640324; VAChT<14Q> PMID:30847389
- tws: tws<02414> PMID:19502489
- stf (stormfront): stf<EH572> (recessive) PMID:8608920; stf<EH572>
- l(1)G0189: l(1)G0189<G0189>
- Dark: Dark<k11502> (recessive) PMID:12011068
- Sos: Sos<2L-160-32> (germline clone, maternal effect, recessive); Sos<2L-374-8> (germline clone, maternal effect, recessive); Sos<x122> (recessive) PMID:1846090
- wupA (wings up A): wupA<8384> (semidominant) PMID:2116353; wupA<8384> (semidominant) PMID:8052239; wupA<5051> (dominant) PMID:2116353; 8 more
- fs(2)mel6: fs(2)mel6<1> (maternal effect, semidominant)
- cni: cni<1> (maternal effect, recessive) PMID:7791898; cni<1> (maternal effect, recessive) PMID:7540118
- l(2)45Am: l(2)45Am<1> PMID:10732682
- l(2)44Fg: l(2)44Fg<3> PMID:10732682; l(2)44Fg<5> PMID:10732682; l(2)44Fg<2> PMID:10732682; 3 more
- Cdk1: Cdk1<E51Q> (recessive) PMID:11234018; Cdk1<D57> (maternal effect) PMID:8405984
- mat(2)cell-K: mat(2)cell-K<1> (maternal effect, partially, recessive) PMID:2492966
- phtm: phtm<EH740b> (recessive) PMID:1551578; phtm<EH740b> (recessive) PMID:8608920; phtm<EH162b> (recessive) PMID:8608920; 14 more
- l(2)46Ck (lethal (2) 46Ck): l(2)46Ck<unspecified> PMID:11810242
- sad: sad<1>; sad<unspecified> PMID:16949568; sad<unspecified> (recessive)
- slip: slip<1> (maternal effect, recessive) PMID:2492966
- Mbs: Mbs<03802> PMID:20542024
- rtv: rtv<6>; rtv<6> (recessive) PMID:2499512; rtv<11> (recessive) PMID:15844167; 1 more
- Orct2: Orct2<R165> PMID:16774996; Orct2<EP1072> PMID:16774996; Orct2<R107> PMID:16774996; 1 more
- 2L-144-32: 2L-144-32<2L-144-32> (germline clone, non-rescuable maternal effect, recessive)
- smo: smo<unspecified> (recessive)
- polybromo: polybromo<Δ86> (maternal effect) PMID:18573871
- l(4)102CDf: l(4)102CDf<3> (recessive); l(4)102CDf<2> (recessive); l(4)102CDf<4> (recessive); 5 more
- stumps: stumps<09904b> (recessive) PMID:8978055
- vn: vn<M2> PMID:28305413; vn<M4> PMID:28305413; vn<M3> PMID:28305413; 3 more
- dah: dah<30> (maternal effect) PMID:8769417; dah<36> (maternal effect) PMID:8769417
- osk: osk<3R-43-19> (germline clone, non-rescuable maternal effect, recessive); osk<3R-8-14B> (germline clone, non-rescuable maternal effect, recessive); osk<3R-27-37> (germline clone, non-rescuable maternal effect, recessive); 1 more
- X-179-36: X-179-36<X-179-36> (germline clone, non-rescuable maternal effect, recessive)
- Sec24CD: Sec24CD<unspecified> (recessive)
- Sara: Sara<12> (maternal effect, recessive); Sara<1> (maternal effect, recessive)
- Ten-m (Tenascin major): Ten-m<00876> PMID:8070401; Ten-m<00844> PMID:8070401; Ten-m<02017> PMID:8070401
- snama: snama<PX1> (recessive) PMID:16547096; snama<rQ313> (recessive) PMID:16547096
- Zif: Zif<2L745> PMID:21074726; Zif<2L497> PMID:21074726; Zif<1L15> PMID:21074726
- gl(2L)137-8: gl(2L)137-8<2L-137-8> (germline clone, maternal effect, recessive) PMID:15166158
- cas (castor): cas<2092> (recessive) PMID:1339340; cas<Δ2> (recessive) PMID:1418995; cas<24> (recessive) PMID:1339340; 6 more
- E(z): E(z)<61> (heat sensitive) PMID:2511424
- Spt6: Spt6<G0063>
- Sac1: Sac1<L2F> (recessive) PMID:14588244; Sac1<2107> (recessive) PMID:14588244; Sac1<BG02228> (recessive) PMID:14588244
- Mps1: Mps1<C3> PMID:18820465; Mps1<B4> PMID:18820465
- Arp1: Arp1<4D2> (germline clone, maternal effect) PMID:29035202
- slf: slf<unspecified> (recessive); slf<2L-199-7> (recessive)
- fs(1)h: fs(1)h<6> (recessive, rescuable maternal effect) PMID:405273; fs(1)h<rnc> PMID:18264999; fs(1)h<rnc> (recessive) PMID:9832527; 4 more
- fs(1)M32: fs(1)M32<unspecified> (recessive, rescuable maternal effect, cold sensitive) PMID:405273
- pbl: pbl<2> PMID:1576956; pbl<09645> (recessive); pbl<unspecified> (recessive); 4 more
- l(2)51Db: l(2)51Db<lD2> PMID:2249762
- Ras85D: Ras85D<bE382> (recessive) PMID:9356481; Ras85D<Q13.hs> (maternal effect) PMID:8458578
- tmod (tropomodulin): tmod<S130910> PMID:9550717; tmod<H7> PMID:9550717
- Fs(3)Pil: Fs(3)Pil<1> (maternal effect) PMID:2499514
- cno: cno<2> PMID:14504224; cno<2> PMID:17846121; cno<R2> (germline clone) PMID:19596848; 3 more
- Tm2 (Tropomyosin 2): Tm2<S2> (recessive) PMID:8909542; Tm2<L2> (recessive) PMID:8909542; Tm2<J8> (recessive) PMID:8909542; 1 more
- l(2)44Fe: l(2)44Fe<7> (recessive) PMID:8045382; l(2)44Fe<6> (recessive) PMID:8045382
- sic: sic<2> (maternal effect, recessive, cold sensitive); sic<3> (maternal effect, recessive, cold sensitive); sic<4> (maternal effect, recessive, cold sensitive); 2 more
- lab: lab<14> (recessive) PMID:8566751
- EC3959: EC3959<EC3959> PMID:16507586
- X-97-26: X-97-26<X-97-26> (germline clone, maternal effect, recessive) PMID:15166158; X-97-26<X-97-26> (germline clone, maternal effect, recessive)
- pros (prospero): pros<m1> PMID:1673362; pros<139> (recessive) PMID:7680635; pros<S116713a> (recessive) PMID:9409832; 11 more
- Su(z)12: Su(z)12<1> (recessive)
- qs: qs<EH497> (recessive) PMID:8608920; qs<3> (recessive) PMID:2116788; qs<4>; 8 more
- Su(dpp)YE2: Su(dpp)YE2<YE2> (recessive) PMID:15972466
- plph: plph<23D> (recessive) PMID:1551578; plph<16D> (recessive) PMID:1551578; plph<1B> (recessive) PMID:1551578; 3 more
- dop (drop out): dop<1> (maternal effect, recessive) PMID:21253006; dop<46> (maternal effect) PMID:16934003; dop<1> (maternal effect) PMID:16934003; 4 more
- CG10324: Gpkow<CR70276-KO-kG4> (recessive) PMID:40221893
- Tps1: Tps1<k08903> PMID:25451929
- pasi1: pasi1<Δ> PMID:26329602
- mat(2)syn-H (maternal effect syncytial blastoderm arrest H): mat(2)syn-H<1> (maternal effect, recessive) PMID:2492966
- Acer: Acer<k07704> PMID:12075344
- l(1)TK412: l(1)TK412<1> (recessive) PMID:1516819
- S(CycE[JP])2.10: S(CycE<JP>)2.10<E10S34> (recessive) PMID:15454540; S(CycE<JP>)2.10<65S5> (recessive) PMID:15454540; S(CycE<JP>)2.10<65S13> (recessive) PMID:15454540
- PpV: PpV<X9> (germline clone, non-rescuable maternal effect) PMID:31484673
- mat(2)cell-I: mat(2)cell-I<1> (recessive, rescuable maternal effect) PMID:2492966
- gl(3R)60-38: gl(3R)60-38<3R-60-38> (germline clone, maternal effect, recessive) PMID:15166158; gl(3R)60-38<3R-60-38> (germline clone, non-rescuable maternal effect, recessive)
- l(2)46Ea: l(2)46Ea<24-15> PMID:11810242
- cype: cype<1R5.7> (recessive) PMID:11514451; cype<1R2.5> (recessive) PMID:11514451; cype<1R15.1> (recessive) PMID:11514451; 4 more
- dlg1: dlg1<sw> (maternal effect) PMID:8830775
- Elys: Elys<5> (maternal effect) PMID:40359232; Elys<2> (maternal effect) PMID:40359232
- gl(2L)37-36: gl(2L)37-36<2L-37-36> (germline clone, non-rescuable maternal effect, recessive)
- nopo: nopo<5-SZ-3004> (non-rescuable maternal effect, recessive, heat sensitive) PMID:19141674; nopo<Exc142> (non-rescuable maternal effect, recessive) PMID:19141674; nopo<Z1447> (non-rescuable maternal effect, recessive) PMID:19141674; 1 more
- vls: vls<2L-296-38> (germline clone, non-rescuable maternal effect, recessive); vls<3> (maternal effect, recessive) PMID:2492966; vls<unspecified> (maternal effect, recessive); 3 more
- Lpin: Lpin<KO> PMID:32989002
- Ubx: Ubx<25> (recessive); Ubx<hs.PM> (recessive) PMID:8098307; Ubx<ΔSN.hs> (heat sensitive) PMID:2105847; 7 more
- Cks30A: Cks30A<HG24> (non-rescuable maternal effect, recessive) PMID:2492966; Cks30A<RA74> (non-rescuable maternal effect, recessive) PMID:2492966
- gfzf (GST-containing FLYWCH zinc-finger protein): gfzf<541> PMID:31101394
- VGAT (Vesicular GABA Transporter): Vgat<MB01219> PMID:20435823
- fs(1)M40: fs(1)M40<1> (maternal effect, recessive) PMID:405273
- l(2)44Da: l(2)44Da<2> PMID:10732682; l(2)44Da<1> PMID:10732682; l(2)44Da<3> PMID:10732682
- Neto: Neto<36> PMID:22499592; Neto<14> PMID:22499592
- fs(1)M13: fs(1)M13<4> (maternal effect, recessive) PMID:405273; fs(1)M13<2> (maternal effect, recessive) PMID:405273; fs(1)M13<1> (maternal effect, recessive) PMID:405273; 2 more
- l(1)2Fd: l(1)2Fd<2> (recessive) PMID:6437900
- brh: brh<unspecified> (recessive)
- vah: vah<1> (recessive)
- l(1)7Cg: l(1)7Cg<1> (recessive) PMID:2499512
- mama: mama<1> (maternal effect); mama<lto5> (maternal effect)
- Kr-h1: Kr-h1<k04411> (recessive); Kr-h1<7id> (recessive) PMID:15031105
- CG14545: bbn<N-HA> (maternal effect) PMID:40215271
- pie: pie<QM47> (non-rescuable maternal effect, recessive) PMID:2492966
- Shmt: Shmt<X238> (maternal effect) PMID:28515048
- alphaSnap: αSnap<M3> (recessive) PMID:15102912; αSnap<I1> (recessive) PMID:15102912; αSnap<l65> (recessive) PMID:15102912
- l(2)C54: l(2)C54<C54> (recessive) PMID:1627479
- yem: yem<1> (maternal effect, recessive) PMID:21080953
- salm: salm<16> (recessive) PMID:10525348; salm<unspecified> (homeotic, recessive); salm<FCK-70> (recessive) PMID:10525348; 5 more
- cst (croissant): cst<2R-68-34> (germline clone, non-rescuable maternal effect, recessive); cst<2R-244-21> (germline clone, non-rescuable maternal effect, recessive)
- Cap-G: Cap-G<K5> (recessive) PMID:15514062; Cap-G<K4> (recessive) PMID:15514062
- mat(2)cell-C: mat(2)cell-C<1> (maternal effect, recessive) PMID:2492966
- fs(1)M46: fs(1)M46<1> (maternal effect, recessive) PMID:405273
- l(1)TK115 (lethal (1) TK115): l(1)TK115<1> (recessive) PMID:1516819
- udt (undicht): udt<f03018> PMID:30726744
- X-63-3 (X-63-3): X-63-3<X-63-3> (germline clone, maternal effect, recessive); X-63-3<X-63-3> (germline clone, maternal effect, recessive) PMID:15166158
- borr: borr<E133> PMID:16224046
- l(3)S104101: l(3)S104101<S104101> (recessive)
- l(1)TK308: l(1)TK308<1> (recessive) PMID:1516819
- fs(1)M21: fs(1)M21<1> (recessive, rescuable maternal effect) PMID:405273
- sals: sals<f07849> (recessive) PMID:18061565
- hzg: hzg<P69> (parental effect) PMID:31491385; hzg<C91> (parental effect) PMID:31491385
- gl(2R)18-14: gl(2R)18-14<2R-18-14> (germline clone, maternal effect, recessive) PMID:15166158
- chec: chec<1> (recessive)
- gl(2R)279-37: gl(2R)279-37<2R-279-37> (germline clone, non-rescuable maternal effect, recessive)
- EC2519: EC2519<EC2519> PMID:16507586
- l(1)20Ca: l(1)20Ca<1> (recessive) PMID:2499511; l(1)20Ca<1> (recessive) PMID:2499512
- Myd88: Myd88<kra-56> (germline clone, non-rescuable maternal effect, recessive); Myd88<c03881> (maternal effect) PMID:12524523; Myd88<RNAi.bcd> (maternal effect) PMID:17395794; 1 more
- Apc2: Apc2<g10> (germline clone) PMID:22174073; Apc2<g10> (germline clone) PMID:21486956; Apc2<d40> (recessive, rescuable maternal effect) PMID:11923210; 15 more
- flz: flz<9> PMID:10732682; flz<C1> PMID:37872795; flz<11> PMID:10732682; 3 more
- Sb: Sb<sbd-32> (recessive); Sb<sbd-43> (recessive); Sb<sbd-35> (recessive)
- l(1)G0073: l(1)G0073<G0073>
- stan: stan<E45> (recessive) PMID:10490098; stan<E59> (recessive) PMID:10490098
- Marf1: Marf1<KO321> (maternal effect, recessive) PMID:32243476
- POSH: POSH<k15815> PMID:20933214
- Nipped-A: Nipped-A<C25> (recessive) PMID:10353901; Nipped-A<2> (recessive) PMID:10353901
- mat(2)syn-G: mat(2)syn-G<1> (maternal effect, recessive) PMID:2492966
- fs(1)N: fs(1)N<210> (maternal effect) PMID:1638983; fs(1)N<1> (maternal effect) PMID:2123163; fs(1)N<14> (maternal effect) PMID:11959840
- bic: bic<vr22P3> (recessive) PMID:10631177; bic<vr22P3> (recessive)
- en(lz)Y: en(lz)Y<Y> (recessive) PMID:11526071
- Vha13: Vha13<EP3577> PMID:15855386
- lok: lok<E51> (maternal effect) PMID:12804777
- htl: htl<AB42> (recessive) PMID:8957001; htl<ZZ81> (recessive) PMID:8957001
- Fs(3)Kev: Fs(3)Kev<1> (maternal effect) PMID:2499514
- thi: thi<1>; thi<unspecified> (recessive)
- sie: sie<3> (maternal effect, semidominant) PMID:2492966; sie<2> (maternal effect, recessive) PMID:2492966; sie<1> (maternal effect, recessive) PMID:2492966
- grh: grh<B32> PMID:1909284; grh<B35> PMID:1909284; grh<B37> PMID:1909284; 6 more
- Pc: Pc<21> (recessive) PMID:1976555; Pc<2> (recessive) PMID:1976555; Pc<3> (recessive) PMID:1976555; 4 more

Phenotype: lethal - all die during embryonic stage
A phenotype of a population that is the death of all animals in that population during the embryonic stage.
Identifier: FBcv:0002033
Synonyms: embryonic lethal
Parent terms: is a lethal - all die before end of first instar larval stage; is a majority die during embryonic stage
